Organism: Homo sapiens
Source: Human Protein Atlas

Genes (149):
- TRAF5 (TNF receptor associated factor 5): (cell type enhanced, 159.4 nCPM)
- CD40 (CD40 molecule): (cell type enhanced, 100.5 nCPM)
- P2RX5 (purinergic receptor P2X 5): (cell type enhanced, 1.7 nCPM)
- ZC3H12D (zinc finger CCCH-type containing 12D): (cell type enhanced, 40.3 nCPM)
- AFF3 (ALF transcription elongation factor 3): (cell type enhanced, 2597.4 nCPM)
- GAPT (GRB2 binding adaptor protein, transmembrane): (cell type enhanced, 65.6 nCPM)
- KLF2 (KLF transcription factor 2): (cell type enhanced, 765.7 nCPM)
- OR56B2 (olfactory receptor family 56 subfamily B member 2): (cell type enhanced, 1.9 nCPM)
- HLA-DOB (major histocompatibility complex, class II, DO beta): (cell type enhanced, 5.4 nCPM)
- SLAMF6 (SLAM family member 6): (cell type enhanced, 63.4 nCPM)
- CD19 (CD19 molecule): (cell type enhanced, 83.9 nCPM)
- TMC8 (transmembrane channel like 8): (cell type enhanced, 139.9 nCPM)
- CD180 (CD180 molecule): (cell type enhanced, 47.7 nCPM)
- VPREB3 (V-set pre-B cell surrogate light chain 3): (group enriched, 198.9 nCPM)
- AIM2 (absent in melanoma 2): (cell type enhanced, 137.0 nCPM)
- CD69 (CD69 molecule): (cell type enhanced, 1058.2 nCPM)
- PNOC (prepronociceptin): (cell type enhanced, 43.1 nCPM)
- WNT16 (Wnt family member 16): (cell type enhanced, 11.9 nCPM)
- PRDM4 (PR/SET domain 4): (cell type enhanced, 126.1 nCPM)
- PPP1R16B (protein phosphatase 1 regulatory subunit 16B): (cell type enhanced, 365.8 nCPM)
- AICDA (activation induced cytidine deaminase): (cell type enhanced, 1.8 nCPM)
- CD79B (CD79b molecule): (cell type enriched, 18.6 nCPM)
- FCER2 (Fc epsilon receptor II): (cell type enriched, 115.8 nCPM)
- PARP15 (poly(ADP-ribose) polymerase family member 15): (cell type enhanced, 279.1 nCPM)
- ENSG00000289809: (cell type enhanced, 115.2 nCPM)
- HLA-DOA (major histocompatibility complex, class II, DO alpha): (cell type enhanced, 6.5 nCPM)
- PLEKHG7 (pleckstrin homology and RhoGEF domain containing G7): (cell type enhanced, 81.4 nCPM)
- SWAP70 (switching B cell complex subunit SWAP70): (cell type enhanced, 423.7 nCPM)
- BCAS4 (breast carcinoma amplified sequence 4): (cell type enhanced, 109.8 nCPM)
- NIBAN3 (niban apoptosis regulator 3): (group enriched, 260.8 nCPM)
- FCRL5 (Fc receptor like 5): (cell type enhanced, 114.5 nCPM)
- RAB30 (RAB30, member RAS oncogene family): (cell type enhanced, 166.2 nCPM)
- OSTN (osteocrin): (cell type enhanced, 10.9 nCPM)
- CR2 (complement C3d receptor 2): (cell type enriched, 56.7 nCPM)
- GRAP (GRB2 related adaptor protein): (cell type enhanced, 26.3 nCPM)
- FCGR2B (Fc gamma receptor IIb): (cell type enhanced, 56.2 nCPM)
- ANKRD44 (ankyrin repeat domain 44): (cell type enhanced, 1469.9 nCPM)
- MICB (MHC class I polypeptide-related sequence B): (cell type enhanced, 1.7 nCPM)
- CD74 (CD74 molecule): (group enriched, 3923.1 nCPM)
- MS4A1 (membrane spanning 4-domains A1): (cell type enriched, 884.8 nCPM)
- ENSG00000285947: (group enriched, 3.5 nCPM)
- HVCN1 (hydrogen voltage gated channel 1): (cell type enhanced, 209.1 nCPM)
- IGHM (immunoglobulin heavy constant mu): (group enriched, 476.0 nCPM)
- NCR3 (natural cytotoxicity triggering receptor 3): (cell type enhanced, 11.0 nCPM)
- KLHL14 (kelch like family member 14): (cell type enhanced, 79.6 nCPM)
- HLA-DQB1 (major histocompatibility complex, class II, DQ beta 1): (cell type enhanced, 350.2 nCPM)
- P2RY10 (P2Y receptor family member 10): (cell type enhanced, 119.2 nCPM)
- BACH2 (BACH transcriptional regulator 2): (cell type enhanced, 2052.5 nCPM)
- SPIB (Spi-B transcription factor): (group enriched, 65.7 nCPM)
- GPR183 (G protein-coupled receptor 183): (cell type enhanced, 302.1 nCPM)
- SP140 (SP140 nuclear body protein): (cell type enhanced, 428.1 nCPM)
- COL19A1 (collagen type XIX alpha 1 chain): (cell type enhanced, 306.7 nCPM)
- CD72 (CD72 molecule): (cell type enhanced, 89.0 nCPM)
- CD83 (CD83 molecule): (cell type enhanced, 1196.9 nCPM)
- CORO1A (coronin 1A): (cell type enhanced, 201.6 nCPM)
- ENSG00000285868: (cell type enhanced, 43.0 nCPM)
- GRAPL (GRB2 related adaptor protein like): (group enriched, 17.3 nCPM)
- CXCR4 (C-X-C motif chemokine receptor 4): (cell type enhanced, 1506.7 nCPM)
- CCR7 (C-C motif chemokine receptor 7): (cell type enhanced, 116.3 nCPM)
- SCIMP (SLP adaptor and CSK interacting membrane protein): (group enriched, 129.5 nCPM)
- CXCR5 (C-X-C motif chemokine receptor 5): (group enriched, 108.5 nCPM)
- RCSD1 (RCSD domain containing 1): (cell type enhanced, 558.0 nCPM)
- CCR6 (C-C motif chemokine receptor 6): (cell type enhanced, 5.8 nCPM)
- CYSLTR1 (cysteinyl leukotriene receptor 1): (cell type enhanced, 89.8 nCPM)
- ZNF831 (zinc finger protein 831): (cell type enhanced, 70.0 nCPM)
- CARD11 (caspase recruitment domain family member 11): (cell type enhanced, 429.6 nCPM)
- TMEM131L (transmembrane 131 like): (cell type enhanced, 542.1 nCPM)
- SP110 (SP110 nuclear body protein): (cell type enhanced, 374.8 nCPM)
- SP100 (SP100 nuclear body protein): (cell type enhanced, 782.2 nCPM)
- RPS4Y2 (ribosomal protein S4 Y-linked 2): (group enriched, 2.6 nCPM)
- FGD2 (FYVE, RhoGEF and PH domain containing 2): (group enriched, 135.4 nCPM)
- RABEP2 (rabaptin, RAB GTPase binding effector protein 2): (cell type enhanced, 125.2 nCPM)
- SP140L (SP140 like nuclear body protein): (cell type enhanced, 157.9 nCPM)
- ADAM28 (ADAM metallopeptidase domain 28): (cell type enhanced, 767.0 nCPM)
- HLA-DQA1 (major histocompatibility complex, class II, DQ alpha 1): (group enriched, 437.5 nCPM)
- SEL1L3 (SEL1L family member 3): (cell type enhanced, 603.6 nCPM)
- RHOH (ras homolog family member H): (cell type enhanced, 771.4 nCPM)
- HTR3A (5-hydroxytryptamine receptor 3A): (cell type enhanced, 5.5 nCPM)
- FCRL2 (Fc receptor like 2): (group enriched, 141.3 nCPM)
- P2RY8 (P2Y receptor family member 8): (cell type enhanced, 307.6 nCPM)
- SHISAL2A (shisa like 2A): (cell type enhanced, 103.3 nCPM)
- CARMIL2 (capping protein regulator and myosin 1 linker 2): (cell type enhanced, 11.0 nCPM)
- GLYATL1B (glycine-N-acyltransferase like 1B): (cell type enriched, 1.9 nCPM)
- E2F5 (E2F transcription factor 5): (cell type enhanced, 86.4 nCPM)
- SIT1 (signaling threshold regulating transmembrane adaptor 1): (cell type enhanced, 42.8 nCPM)
- RUBCNL (rubicon like autophagy enhancer): (cell type enhanced, 295.4 nCPM)
- LAPTM5 (lysosomal protein transmembrane 5): (cell type enhanced, 780.6 nCPM)
- PRKCB (protein kinase C beta): (cell type enhanced, 1418.0 nCPM)
- ST6GAL1 (ST6 beta-galactoside alpha-2,6-sialyltransferase 1): (cell type enhanced, 990.0 nCPM)
- TNFRSF13C (TNF receptor superfamily member 13C): (group enriched, 271.1 nCPM)
- ADAM19 (ADAM metallopeptidase domain 19): (cell type enhanced, 258.4 nCPM)
- CD22 (CD22 molecule): (cell type enhanced, 284.8 nCPM)
- TNFRSF13B (TNF receptor superfamily member 13B): (group enriched, 133.1 nCPM)
- KLHL6 (kelch like family member 6): (cell type enhanced, 134.0 nCPM)
- ZNF860 (zinc finger protein 860): (cell type enhanced, 30.9 nCPM)
- PLEKHG1 (pleckstrin homology and RhoGEF domain containing G1): (cell type enhanced, 503.6 nCPM)
- WDFY4 (WDFY family member 4): (cell type enhanced, 336.3 nCPM)
- FCRL1 (Fc receptor like 1): (cell type enriched, 543.2 nCPM)
- ARHGEF18 (Rho/Rac guanine nucleotide exchange factor 18): (cell type enhanced, 600.2 nCPM)
- IKZF3 (IKAROS family zinc finger 3): (group enriched, 402.3 nCPM)
- TLR10 (toll like receptor 10): (group enriched, 68.4 nCPM)
- TRIM22 (tripartite motif containing 22): (cell type enhanced, 190.0 nCPM)
- CD70 (CD70 molecule): (cell type enhanced, 75.9 nCPM)
- TFEC (transcription factor EC): (cell type enhanced, 130.0 nCPM)
- ARHGAP25 (Rho GTPase activating protein 25): (cell type enhanced, 277.4 nCPM)
- LINGO3 (leucine rich repeat and Ig domain containing 3): (cell type enhanced, 80.8 nCPM)
- TMEM156 (transmembrane protein 156): (cell type enhanced, 337.0 nCPM)
- ARHGAP24 (Rho GTPase activating protein 24): (cell type enhanced, 1836.7 nCPM)
- JADE3 (jade family PHD finger 3): (cell type enhanced, 146.0 nCPM)
- TAL2 (TAL bHLH transcription factor 2): (cell type enhanced, 2.0 nCPM)
- CD80 (CD80 molecule): (group enriched, 22.4 nCPM)
- SERPINA9 (serpin family A member 9): (cell type enhanced, 2.2 nCPM)
- BCL11A (BCL11 transcription factor A): (cell type enhanced, 441.3 nCPM)
- LTB (lymphotoxin beta): (cell type enhanced, 34.8 nCPM)
- MAP4K1 (mitogen-activated protein kinase kinase kinase kinase 1): (cell type enhanced, 31.2 nCPM)
- TBC1D10C (TBC1 domain family member 10C): (cell type enhanced, 82.6 nCPM)
- LIMD2 (LIM domain containing 2): (cell type enhanced, 4.2 nCPM)
- FCRL3 (Fc receptor like 3): (cell type enhanced, 54.9 nCPM)
- IRF8 (interferon regulatory factor 8): (group enriched, 389.8 nCPM)
- FCRL4 (Fc receptor like 4): (cell type enhanced, 3.4 nCPM)
- CNR2 (cannabinoid receptor 2): (group enriched, 160.7 nCPM)
- IL2RA (interleukin 2 receptor subunit alpha): (group enriched, 45.2 nCPM)
- PTPRCAP (protein tyrosine phosphatase receptor type C associated protein): (cell type enhanced, 8.4 nCPM)
- POU2F2 (POU class 2 homeobox 2): (cell type enhanced, 340.8 nCPM)
- TRBC2 (T cell receptor beta constant 2): (cell type enhanced, 54.1 nCPM)
- CD53 (CD53 molecule): (cell type enhanced, 453.6 nCPM)
- SLAMF1 (signaling lymphocytic activation molecule family member 1): (cell type enhanced, 43.2 nCPM)
- GNG7 (G protein subunit gamma 7): (cell type enhanced, 766.8 nCPM)
- POU2AF1 (POU class 2 homeobox associating factor 1): (cell type enhanced, 157.5 nCPM)
- RALGPS2 (Ral GEF with PH domain and SH3 binding motif 2): (cell type enhanced, 1377.7 nCPM)
- LY9 (lymphocyte antigen 9): (cell type enhanced, 425.1 nCPM)
- BANK1 (B cell scaffold protein with ankyrin repeats 1): (cell type enriched, 2483.0 nCPM)
- GPR174 (G protein-coupled receptor 174): (cell type enhanced, 34.2 nCPM)
- SASH3 (SAM and SH3 domain containing 3): (cell type enhanced, 60.5 nCPM)
- CD37 (CD37 molecule): (cell type enhanced, 991.1 nCPM)
- CD48 (CD48 molecule): (cell type enhanced, 302.7 nCPM)
- CLEC17A (C-type lectin domain containing 17A): (group enriched, 66.8 nCPM)
- MCOLN2 (mucolipin TRP cation channel 2): (cell type enhanced, 77.0 nCPM)
- FCMR (Fc mu receptor): (cell type enhanced, 296.5 nCPM)
- CIITA (class II major histocompatibility complex transactivator): (cell type enhanced, 169.4 nCPM)
- KBTBD8 (kelch repeat and BTB domain containing 8): (cell type enhanced, 34.1 nCPM)
- PAX5 (paired box 5): (cell type enriched, 496.0 nCPM)
- CD79A (CD79a molecule): (group enriched, 683.6 nCPM)
- LY86 (lymphocyte antigen 86): (group enriched, 225.2 nCPM)
- BLK (BLK proto-oncogene, Src family tyrosine kinase): (cell type enriched, 165.6 nCPM)
- BTLA (B and T lymphocyte associated): (cell type enhanced, 121.1 nCPM)
- FCRLA (Fc receptor like A): (cell type enhanced, 67.8 nCPM)
- PRDM2 (PR/SET domain 2): (cell type enhanced, 675.9 nCPM)
- C12orf42 (chromosome 12 open reading frame 42): (cell type enhanced, 198.1 nCPM)

Gene class: Elevated expression in B-cells (cell type group)
